# hereditary sensory neuropathy type 1E

Organism: Rattus norvegicus
Source: Alliance of Genome Resources disease annotations
Evidence codes: IEA electronic annotation

A hereditary sensory and autonomic neuropathy type 1 characterized by adult onset of progressive peripheral sensory loss, progressive hearing impairment, and early-onset dementia that has material basis in heterozygous mutation in the DNMT1 gene on chromosome 19p13.

Associated genes (1):
- Dnmt1 (DNA methyltransferase 1): implicated via orthology, IEA based on DNMT1 (Hsa)

Identifier: DOID:0070158
Synonyms: dementia, deafness, and sensory neuropathy; DNMT1-related dementia, deafness, and sensory neuropathy; Hearing loss ankle anomalies and neurological regression-dementia; hereditary sensory and autonomic neuropathy type 1E; hereditary sensory and autonomic neuropathy type 1 with dementia and hearing loss; hereditary sensory and autonomic neuropathy, type IE
Parent terms: is a hereditary sensory and autonomic neuropathy type 1; is a dementia; is a syndrome; is a Congenital Limb Deformities; is a Deafness
